Organism: Rattus norvegicus
Source: Alliance of Genome Resources disease annotations
Evidence codes: IEA electronic annotation

Associated genes (1):
- Osmr (oncostatin M receptor): implicated via orthology, IEA based on OSMR (Hsa)

Disease: primary localized cutaneous amyloidosis 1
A primary cutaneous amyloidosis that has material basis in heterozygous mutation in the gene encoding oncostatin M receptor-beta (OSMR) on chromosome 5p13.
Identifier: DOID:0080930
Synonyms: familial primary localized cutaneous amyloidosis-1; OSMR-RELATED CONDITION; PCA1; PLCA1; primary cutaneous amyloidosis 1
Parent terms: is a primary cutaneous amyloidosis
